Non-Squamous Non-Small Cell Lung Cancer
Homo sapiens, Harmonizome dataset DisGeNET Gene-Disease Associations

Link: https://www.disgenet.org/browser/0/1/0/C4324656
Set type: disease
Association: gene-disease associations curated from genetic association studies
Measurement: genetic association by data aggregation from genome-wide association and other genetic association studies

Genes (20):
- ALK (ALK receptor tyrosine kinase)
- STK11 (serine/threonine kinase 11)
- EGF (epidermal growth factor)
- EGFR (epidermal growth factor receptor)
- ERCC1 (ERCC excision repair 1, endonuclease non-catalytic subunit)
- KRAS (KRas proto-oncogene, GTPase)
- VEGFA (vascular endothelial growth factor A)
- NKX2-1 (NK2 homeobox 1)
- MTHFR (methylenetetrahydrofolate reductase)
- PIK3CD (phosphatidylinositol-4,5-bisphosphate 3-kinase catalytic subunit delta)
- PIK3CA (phosphatidylinositol-4,5-bisphosphate 3-kinase catalytic subunit alpha)
- VIM (vimentin)
- RET (ret proto-oncogene)
- CCNB1 (cyclin B1)
- CD274 (CD274 molecule)
- TYMS (thymidylate synthetase)
- MET (MET proto-oncogene, receptor tyrosine kinase)
- TTF1 (transcription termination factor 1)
- PIK3CB (phosphatidylinositol-4,5-bisphosphate 3-kinase catalytic subunit beta)
- PIK3CG (phosphatidylinositol-4,5-bisphosphate 3-kinase catalytic subunit gamma)
